microRNA set: NR2C2AP
Species: Homo sapiens
Database: miEAA, NPInter precursor

microRNAs (1):
- hsa-mir-6838
